# lactate transport

Organism: Rattus norvegicus
Source: Gene Ontology annotations
Aspect: biological process
Evidence codes: IEA electronic annotation; ISO sequence orthology

The directed movement of lactate into, out of or within a cell, or between cells, by means of some agent such as a transporter or pore. Lactate is 2-hydroxypropanoate, CH3-CHOH-COOH; L(+)-lactate is formed by anaerobic glycolysis in animal tissues, and DL-lactate is found in sour milk, molasses and certain fruit juices.

Genes annotated directly (1):
- Slc5a8 (solute carrier family 5 member 8): involved in, IEA; ISO

Further genes annotated to more specific terms (8):
Acacb, Slc5a12, Slc16a7, Myc, Slc16a1, Emb, Slc25a12, Slc16a3

Identifier: GO:0015727
Parent terms: is a monocarboxylic acid transport; is a organic hydroxy compound transport
Child terms with annotated genes: lactate transmembrane transport (9)
